SNAP receptor activity
Drosophila melanogaster, Gene Ontology annotations

Acting as a marker to identify a membrane and interacting selectively with one or more SNAREs on another membrane to mediate membrane fusion.

Identifier: GO:0005484
Synonyms: SNARE
Parent terms: is a protein-macromolecule adaptor activity; part of fusogenic activity
Aspect: molecular function
Evidence codes: IBA biological aspect of ancestor; IC inferred by curator; IDA direct assay; IEA electronic annotation; IMP mutant phenotype; IPI physical interaction; ISM sequence model; ISS sequence or structural similarity; NAS non-traceable author statement

Genes annotated directly (25):
- Bet1 (Blocked early in transport 1): enables, IBA; ISS PMID:10908590
- Gos28 (Golgi SNARE, 28 kDa): enables, IMP PMID:25261468; ISS; IBA
- Membrin (membrin): enables, IEA; ISS; IBA; ISS PMID:10908590
- nSyb (neuronal Synaptobrevin): enables, NAS PMID:10218158; IDA PMID:20688915; IBA
- Sec20 (Secretory 20): enables, IEA; ISS; IBA
- Sec22 (Secretory 22): enables, IEA; IBA; ISS PMID:10908590; ISS PMID:15544955
- Snap24 (Synaptosomal-associated protein 24kDa): enables, ISS; IBA; IEA; ISS PMID:10908590
- Snap25 (Synaptosomal-associated protein 25kDa): enables, IDA PMID:20688915; IBA; IEA
- Snap29 (Synaptosomal-associated protein 29kDa): enables, IPI with Syx17, Vamp7 PMID:23671310; IBA
- Syb (Synaptobrevin): enables, NAS PMID:10218158; IBA
- Syx13 (Syntaxin 13): enables, IEA; ISS; IBA
- Syx16 (Syntaxin 16): enables, NAS PMID:10218158; IPI with alphaSnap PMID:12414991; IEA; IBA
- Syx17 (Syntaxin 17): enables, IPI with Vamp7, FB:FBgn0290324 PMID:23671310; IBA
- Syx18 (Syntaxin 18): enables, ISS; IBA; ISS PMID:10908590
- Syx1A (Syntaxin 1A): enables, NAS PMID:10218158; IDA PMID:20688915; IEA; IBA
- Syx4 (Syntaxin 4): enables, IBA
- Syx5 (Syntaxin 5): enables, IPI with alphaSnap PMID:12435359; IEA; IBA
- Syx6 (Syntaxin 6): enables, NAS PMID:10218158; ISS; IBA
- Syx7 (Syntaxin 7): enables, NAS PMID:10218158; IBA
- Syx8 (Syntaxin 8): enables, IBA
- Use1 (Unconventional SNARE in the ER 1): enables, ISS; IBA
- Vamp7 (Vesicle-associated membrane protein 7): enables, IC; IPI with Syx17, FB:FBgn0290324 PMID:23671310; IBA
- Vti1a (Vesicle transport through interaction with t-SNAREs 1a): enables, IEA; ISS; IBA; ISS PMID:10908590
- Vti1b (Vesicle transport through interaction with t-SNAREs 1b): enables, ISM
- Ykt6 (YKT6 v-SNARE): enables, IBA; ISS PMID:10908590; ISS PMID:15544955
